Organism: Rattus norvegicus
Source: NCI-Nature Pathway Interaction Database, Enrichment Map gene sets
Note: members projected from human orthologs

Genes (39):
Exoc3, Insr, Exoc2, Shc1, Grb10, Prkcz, Akt1, Akt2, Prkci, Pdpk1, Nck1, Dok1, Exoc6, Sos1, Irs1, Ptpra, Exoc7, Exoc5, Trip10, Pik3r1, Ptpn11, Cbl, F2rl2, Ptpn1, Eif4ebp1,
Crk, Pard6a, Grb2, Rasa1, Ins2, Sh2b2, Inpp5d, Cav1, Grb14, Hras, Nck2, Rhoq, Sgk1, Foxo3

Pathway: Insulin Pathway
